phenylethanolamine N-methyltransferase activity
Bos taurus, Gene Ontology annotations

Catalysis of the reaction: S-adenosyl-L-methionine + phenylethanolamine = S-adenosyl-L-homocysteine + N-methylphenylethanolamine.

Identifier: GO:0004603
Parent terms: is a N-methyltransferase activity; is a S-adenosylmethionine-dependent methyltransferase activity
Aspect: molecular function
Evidence codes: IBA biological aspect of ancestor; IDA direct assay; IEA electronic annotation; ISS sequence or structural similarity

Genes annotated directly (1):
- PNMT (phenylethanolamine N-methyltransferase): enables, IDA PMID:13863458; IDA PMID:5412063; IEA; IBA; 1 more
